FBXL19-AS1 (Homo sapiens): relations recorded in curated interaction databases

FBXL19-AS1 interacts with LIN28A (BioGRID) [PMID 31140103]; VIRMA (BioGRID) [PMID 29507755].